Organism: Homo sapiens
Source: ChEA3 tissue library, hematopoietic
Content: genes co-expressed with the factor in samples of this tissue

Co-expressed genes (300):
ATP6V0CP2, AC007899.3, KRTAP21-3, RPS29P28, AC006160.8, TXNL1P1, RP11-589C21.1, CCDC166, EDDM3DP, AF238380.8, CLUHP2, C6orf15, CLDN17, RP11-754I20.1, KNOP1P3, POLR3KP2, SUCLA2P2, RP11-401E5.2, RP11-380I10.3, KRT18P24, KRT19P4, BX072566.1, DUX4L33, AC125634.1, GJE1,
CYP2A7P1, POTED, RP5-1049G16.4, KCNJ3, FOXG1, NFYA, REXO1L3P, OR1N1, AP003385.2, CACNG5, BCAS2P3, OR11H2, DUX4L29, C3orf62, FRG2KP, PDP1, GPRC5A, KBTBD13, DUX4L32, RP11-326E7.1, NPAS4, CLUHP1, RP11-26H16.4, RP11-347J14.4, AC009065.1,
RPL18AP17, RP11-746P2.5, MTND5P40, RP11-366M4.14, AC090625.1, EIF4EBP2P1, RNF225, PRAMEF6, AC010642.2, SETD4, RPL12P29, IGHV1OR15-3, AC110620.1, SCLY, TTYH1, NKAIN4, TNPO1P1, IL19, RP11-709A23.2, POTEF, RP11-118N24.2, GBA2, YBX3P1, CNGA4, RP11-680L20.1,
FANCD2OS, AC096553.5, CTB-23I7.2, PDE12, MTND6P11, ACTG1P9, UBE2B, CICP8, ZNF506, OR4A6P, RP3-357I16.1, LOC102724560, SLC46A2, NFATC3, AC138517.5, CTD-3116E22.6, MAP4K2, VPS33B, AADACL4, CDH16, KRT8P27, RP5-933K21.2, RP11-564C24.1, TRIM34, PPIAL4C,
RP13-565O16.2, TSC1, ZNF474, SAR1AP4, PNPT1P2, ZNF689, SPRY3, UNC45B, RP11-504P24.3, VDAC2P4, RBM43, CACNB3, AC006483.5, PIGR, CTD-2356P16.6, ZNF430, COX6B1P2, PRR13P7, SCN3B, RP11-281P11.1, RP11-156P1.2, DKKL1P1, MPV17L, NBR2, DMBT1,
PPP1R17, SMIM10L2B, RPL15P3, CYP2B7P, AKR1B10P2, HAP1, RP11-151G12.2, SFT2D3, OXTR, ELF3, RP11-123G9.1, NRBF2P1, ZNF487, SERTM2, MTFMT, CTB-50L17.14, RP11-261C10.8, TEX36, SSBP2, DNM1P34, SRGAP3, TVP23B, CH17-60O17.11, IGHVII-44-2D, TAS2R9,
LONRF2, SLC28A2, KDM5A, FAM47E, ATP5MGL, IGHV5-78, HERC2P8, CELA3A, TOP2B, IAH1, HERC2P5, HSD3B1, RP11-276H19.4, ZNF969P, TRPM3, OR6D1P, IQCF3, CYP2A6, XIAP, STRA6, SLC30A2, ARIH2OS, ZFP42, RP11-347C12.1, RP11-144G6.13,
MDS2, RP11-179G8.1, RPS27P22, RP11-756P10.7, AFG1L, AC005041.11, CRYGS, DMC1, TUBA3GP, ZNF74, GLB1L3, ZNF713, SYNJ2BP, MOGAT3, RP13-147D17.1, MIDEAS, RP11-617J18.1, HEMK1, H2BW1, RP11-367O10.1, SBSPON, LRRC49, FAM74A4, DACT3, RPL23AP61,
ATP6V0D2, IL27, ACTBP14, SCIN, FGFR2, WTAP, AL353898.1, SDR39U1, BCAS1, PPP1CB, POPDC1, ARK2C, CHRNB4, XKR4, ZNF843, RP11-486A14.1, SCAMP4, RGPD5, KCTD19, CCDC40, OR13I1P, MAGEB17, RP11-471N19.1, RIMS2, SCRG1,
IL10, PRR20A, PRR20B, PRR20D, PRR20E, DCPS, RP11-490K7.4, RP4-635E18.9, NPFFR2, B3GNT6, WNK4, ZC3HAV1, USHBP1, HCAR1, MCUB, LLNLF-187D8.1, P2RX5-TAX1BP3, SUPT3H, FTLP6, NLRC5, ONECUT3, TPTE2P6, DOCK8-AS1, FUT2, OTUD7B,
IFI35, ARK2N, CYP1A2, CES4A, MDM4, USP53, CCDC163, MAP9, TMEM78, DENND2C, RO60, PRR20C, FARP1, TMEM191C, THAP1, RP11-428P16.2, PDSS2, CDH12P1, CDH12P3, RP11-974F13, BNIP3P40, RPS12P18, SLC17A7, LIN7B, PLXDC1,
CCDC27, GLRA1, HFE, NPFFR1, SEMA3B, RP11-369J21.13, LATS2, RAD17P1, PSMB11, RP11-44D5.1, SELENOT, HAMP, RPLP0P2, PDE4C, TMTC4, SLC35E1, TMEM161B, NUP35, CELA2A, CFAP74, RP11-23E10.4, PRR27, TRIML2, PHB1P19, NUTM1

Transcription factor: NFE2L2 (NFE2 like bZIP transcription factor 2)
